# microtubule depolymerization

Organism: Homo sapiens
Source: miEAA, miRPathDB GO Biological process mature

microRNAs (3):
- hsa-miR-210-3p
- hsa-miR-34a-5p
- hsa-miR-637
